Organism: Schizosaccharomyces pombe
Source: PomBase single-locus phenotype annotations

Genes whose perturbation gives this phenotype (1):
- cut3 (condensin complex SMC subunit Smc4): cut3::ura4+ (disruption, Null, microscopy) PMID:7957061

Phenotype: inviable after spore germination, without cell division, elongated cell with abnormal nuclear morphology
A phenotype in which a spore germinates to produce an inviable cell that does not divide, is elongated, and contains a nucleus with abnormal morphology.
Identifier: FYPO:0004100
Synonyms: inviable following spore germination, without cell division, elongated cell with abnormal chromosome morphology; inviable germinated spore, without cell division, elongated cell with abnormal chromosome morphology; lethal after spore germination, without cell division, elongated cell with abnormal nuclear morphology
Parent terms: is a abnormal nuclear morphology during vegetative growth; is a inviable after spore germination, without cell division, elongated cell
